Organism: Homo sapiens
Source: Harmonizome dataset GO Biological Process Annotations 2015
Set type: biological process

Genes (154):
ADAM2, AFG3L2, ANKFY1, ANXA7, ATG7, BAK1, BAX, BET1, BET1L, BLOC1S6, BNIP1, C2CD4A, C2CD4B, C2CD5, CATSPER1, CAV2, CD9, CHCHD3, CHP1, CLN3, CRISP1, DCSTAMP, DNM1L, DOC2A, DOC2B,
DYSF, EEA1, EQTN, FIS1, GABARAP, GABARAPL1, GABARAPL2, GAS6, GCA, GDAP1, GNAI3, GOSR1, GOSR2, HACE1, HYAL2, IRAG2, IZUMO1, IZUMO1R, MAP1LC3A, MAP1LC3B, MAP1LC3B2, MAP1LC3C, MFF, MFN1, MFN2,
MIEF1, MIEF2, MYMK, NAPA, NAPB, NAPG, NECTIN2, NKD2, NPLOC4, NSF, NSFL1C, OPA1, OTOF, PLD6, RAB20, RAB34, RAB39A, RAB7A, RAB8A, RAB8B, RAB9A, RAB9B, RABEP1, RABIF, RBSN,
RIMS1, ROPN1B, RPH3A, RPH3AL, SAMD9L, SEC22A, SEC22C, SERPINA5, SNAP23, SNAP25, SNAP29, SNAP47, SNAPIN, SPAM1, SPESP1, STAP1, STOML2, STX10, STX11, STX12, STX16, STX17, STX18, STX19, STX1A,
STX1B, STX2, STX3, STX4, STX5, STX6, STX7, STX8, SYT1, SYT10, SYT11, SYT12, SYT13, SYT14, SYT16, SYT17, SYT2, SYT3, SYT4, SYT5, SYT6, SYT7, SYT8, SYT9, SYTL1,
SYTL2, SYTL3, SYTL4, SYTL5, TC2N, TECPR1, TIE1, TPST2, TSNARE1, UBXN2A, UBXN2B, USO1, USP30, VAMP1, VAMP2, VAMP3, VAMP5, VAMP7, VAMP8, VAPA, VAV3, VCPIP1, VPS33B, VPS41, VPS4A,
VTI1A, VTI1B, WIPI2, YKT6

Gene list: membrane fusion
The membrane organization process that joins two lipid bilayers to form a single membrane. (Gene Ontology, GO_0061025)
Link: http://amigo.geneontology.org/amigo/term/GO:0061025
